# PDX1

Organism: Homo sapiens
Source: Harmonizome dataset JASPAR Predicted Human Transcription Factor Targets 2025
Set type: transcription factor
Association: target gene-transcription factor associations predicted using known transcription factor binding site motifs
Measurement: association by computational motif search

pancreatic and duodenal homeobox 1. The protein encoded by this gene is a transcriptional activator of several genes, including insulin, somatostatin, glucokinase, islet amyloid polypeptide, and glucose transporter type 2. The encoded nuclear protein is involved in the early development of the pancreas and plays a major role in glucose-dependent regulation of insulin gene expression. Defects in this gene are a cause of pancreatic agenesis, which can lead to early-onset insulin-dependent diabetes mellitus (NIDDM), as well as maturity onset diabetes of the young type 4 (MODY4). [provided by RefSeq, Jul 2008] (NCBI Entrez Gene Database, 3651)

Genes (2500):
AKAP17A, H4C15, CST8, H3C7, OR4K17, TUSC3, OPN1MW3, ABCA10, OR6C6, DLC1, ITGA10, COPS2, DDI2, GABRA1, OR8U1, SLC38A1, ZRANB1, IBSP, GYPE, PRR23D2, PP2D1, TAAR8, OR8H2, HTR3E, OR2L5,
OR8I2, YY2, OR4C6, FABP9, CLDN12, TAX1BP1, CYLC2, CD200R1, SLC13A1, MSR1, OR2L2, OR4Q2, OR8H3, OR9K2, OMD, PCDHA6, OR8G1, CLRN3, UBE2E3, AKR1C1, API5, ZFAND2B, FCRLB, SLC9A4, ADH7,
PLN, TSPAN19, LRRIQ1, CD163, DNM3, RGS1, DUSP28, IFNE, POSTN, SPTA1, PMEL, OR4M2B, OR5AR1, KLB, ARTN, RGS18, SPDYE8, TRIM49D2, S1PR1, ICE1, CREB5, LURAP1L, PRR27, CSN1S1, OR52N4,
EPYC, CEP128, OR4Q3, PCDHGA9, PSMA7, FUT5, NLRP4, PFDN4, H2BC4, AICDA, OR4C16, GPR21, LRRC37A3, DOT1L, GPR141, PDK4, TRAFD1, GMNC, MRPL48, UBA3, ENTHD1, CCDC152, GMNN, OR10K2, MEF2C,
TRIP4, PCLAF, SLC25A46, TRIM64, BUB1B-PAK6, ZNF117, ERV3-1, GRIA1, SMARCAD1, NPVF, TAS2R10, CATSPERB, HYAL4, EYS, ZFP37, KIF2B, SLC5A12, RBM33-DT, OR4K14, OR4L1, SCYL2, KLHL41, GPRC6A, GLMN, ARHGEF26,
RNASE9, PTPRQ, OR7C2, KIAA0408, COL14A1, OR2L3, FABP2, OR4K2, IMMP1L, PCDHB14, AGR3, OR5AL1, OR4N5, CCR2, OR5T3, MMP12, ZNF620, CMC2, DEFB112, ZNF619, AFF1, OR2G6, HEPACAM2, PIK3C2G, ITFG1,
CYLC1, TOX4, STX19, PCNX4, SLC22A7, OR2T5, PRR20E, SNX2, WFDC11, PRPSAP2, FIBIN, DTNA, ZNF596, CEP290, APOL3, HEPH, IL5, FASLG, TRAK2, SHOC2, EPC1, SPMIP7, PCYOX1, MARCHF2, GNAT3,
TARP, TMEM212, OR2A25, FGF12, RIPOR1, FAABTP, GOLGA8N, TMEM225B, RFPL4AL1, RFPL4A, PMF1-BGLAP, NIPSNAP3A, LIPI, PDE8B, KRT24, ELMOD1, PITRM1, STRADB, ETFBKMT, NDEL1, CPA5, FNDC7, HECA, OR52A1, CYP7A1,
EVI5, OR4N2, DUXB, GJA8, FMO4, DEFB130A, SSU72L6, CERKL, DEFB114, SNRPN, MYH4, POLR1B, ASB4, MIPEP, OR10AG1, OR2L13, IGSF5, PRKG2, OR4K5, CXXC4, TRPC1, SPATA9, LRRC69, DDX60L, LRRC70,
FCER1A, OR4P4, GIMAP2, DMXL1, VSIG2, DCN, RBMXL2, THEMIS, OR52J3, MRPS35, IGSF6, GLRX2, FUNDC2, ADAM20, XPOT, DSCAM, PM20D2, TSPAN6, GABRG1, OR8K1, ZNF444, UGT3A1, SCN3A, HTR4, PM20D1,
ANGPTL3, CRYGS, OR4S2, OR10A3, HTR3B, OR5M3, CSGALNACT2, ZC3HAV1, SELENOI, GNL3, SORBS3, XIRP2, ADAM28, SPINT4, MYRFL, ENAM, COL4A2, OR6C2, MGAT4C, OR6N1, KRT28, RGS21, CCDC172, OR10G8, ASMT,
COBLL1, SOSTDC1, PSKH2, OR5D16, GNAO1, CRB1, OR6C3, IL9, TFEC, TMPRSS11F, ELP4, KLHL15, CYSLTR1, OR2T12, OR13A1, TUBD1, ANKRD30B, SNX24, DMAC1, TMPRSS11B, OR52H1, OR6C65, TRPC6, ATP6V0D2, PTHLH,
OR5D18, TMEM209, RNLS, RAP1B, TMED7-TICAM2, NECTIN3, CFI, CARD8, KCTD4, CSTL1, MOCS2, FPR1, CPHXL, CTSV, YAP1, SLCO1B3-SLCO1B7, SCPPPQ1, AGAP4, PNKD, OR2J3, VEGFD, OR8J2, DGKB, ARHGEF18, TM4SF20,
SUPT20HL1, PXDNL, SAMSN1, OR56B4, OR5P3, VN1R1, MOGAT1, SPRR1A, PRDM9, TMEM39B, OR6F1, OR5J2, SCML4, NTMT2, KLRF1, TENT2, ETFRF1, DNAI7, SLC15A5, ZMPSTE24, ASB11, SPRYD4, ETNK1, CPNE2, OR10K1,
TRAPPC3L, OR6Y1, ZFHX4, MAPRE2, GRID2, ABCB1, DTHD1, NDNF, GJE1, CNTNAP2, GOLGA1, PEX7, CLEC17A, VPS72, HLA-DQB2, OR8S1, GPHRA, LYG2, GRWD1, NR2F2, RNF20, PGAP4, DLX1, GSTA5, SULT1E1,
IL15, OR5L2, TRPM8, GPA33, ASB14, GFRA1, SLCO1B3, CAPN7, FAM240A, ANKUB1, ZBBX, EIF4EBP2, CUBN, OCLN, UBN2, ACSS3, TRIM6-TRIM34, DEFB107B, OR5I1, GYS2, ERMP1, DMAP1, OR5H6, CCNG1, IDO2,
GZMH, LEKR1, MAGOHB, SLC38A9, IFNG, OR10G7, GTPBP1, SLC26A3, CLEC3B, TMEM178A, HINT3, RBMX, NNT, PCDHB11, RRH, OR2M3, ALG13, CEACAM21, SLCO1B1, IQCJ, MYH15, ZNF585A, CHGA, OR1Q1, MGA,
SMR3A, KRT222, CLCA4, BCAS4, CD101, CLEC2D, OTOL1, SERF1A, SERF1B, ADAD1, CD163L1, TRPS1, KLRC1, CFHR3, CXCL11, POU2F1, OSTN, MRNIP, DEFB130B, KRTAP2-2, PFKM, IL36RN, TECTB, RNF133, NAPG,
PSMC2, OR2J1, TRIM51G, SKA3, HSD17B2, TM9SF4, NEUROD1, KRTAP4-9, PRKCH, ZNF770, SHROOM3, TAFA2, GALNTL6, EVI2B, LHX8, EMB, TSLIG3B, COPS3, MAB21L2, COL28A1, CDC42SE2, SUCO, CENPW, CXCL8, DPYD,
CORT, CABLES1, RXFP2, OR11H7, PCDHB12, MLPH, ALG10B, OPN3, MALRD1, FAM240B, CTAGE8, PLCL2, LRRC19, WDR41, DCAF8L2, TMEM156, CTR9, KRTAP22-2, RSPH4A, STRIT1, OXSM, TYRO3, SEC11C, PCDHGA10, IL12RB2,
SLC11A2, TNPO1, CFC1, VDAC2, OR6C68, MYH8, C3AR1, GPR65, SEMG1, TNMD, OR4M1, MRPL54, CRISP3, TNFSF15, CARD18, LDHB, IFT22, LIX1, DTX4, SLC9A9, SNU13, TMPRSS4, OR9H1, CDC14A, DTX3L,
VWA5A, SLC18A1, PTPN22, VWA2, POLR3B, DAPK1, APOH, CCDC7, KRTAP21-2, PLGLB1, SLITRK6, OR10G4, DEFB105A, DYNC2H1, LCOR, CEPT1, OR1A2, PPP1R9B, KLRK1, TMPRSS11A, TMPRSS11E, LACTB2, ABCA9, ANO5, RADX,
H2AC11, COL5A2, OR5K3, CFH, FBXO16, HLA-A, EPGN, SPATA7, GAR1, RNASE12, CLK4, DEFB113, TRIM24, SULT1C4, NLRP11, CA13, OR4K15, GPR52, NYAP2, SERTAD4, TEK, MRPS30, ARL14EPL, VN1R5, HAO2,
NBDY, SBDS, KRTAP19-4, OR5AS1, DIRAS3, ANXA10, ZNF728, OR4D6, CNKSR2, TFAP2B, NCK2, TMTC3, MIER3, UGT2A2, ARHGAP5, LYPLAL1, GPC3, CDCA4, IQCF5, DACT1, BMX, B3GNT5, TRIM48, GLRA2, GYPB,
CTNNB1, TMEM17, B3GLCT, OPRPN, SUCNR1, OR10Z1, DYDC2, PTPRC, SOCS4, SPRR2E, RTL8C, ZPBP, GPC6, NXNL2, FAM47B, LRRC31, HSFY1, ZBTB33, TMEM191B, OR5K4, CWC27, OR5W2, LYG1, LIPH, AKR1E2,
GKN2, ADPRH, OTP, PLCL1, PROSER2, ABCA6, TCEAL4, NUDT15, EBAG9, SPINK6, CCNB1IP1, FFAR2, ZNF280A, MKRN2OS, PNLIP, NUP155, FUZ, LYZL1, PIAS2, LPA, TPH2, TSFM, SENP8, FABP4, HADHB,
RPL11, FZR1, MARS2, ANTXR2, PSKH1, CLDN34, AGFG2, WDR76, CACNG8, MFAP1, OR4F17, RRAGB, C6orf89, ZMAT4, FAM47E-STBD1, GOLGA8T, GOLGA8H, GOLGA8J, TAAR9, OR5L1, OR2AP1, ZNF536, ZNF124, FOXC2, ITGAV,
STARD3NL, OR14J1, LRRN3, MPV17L, FYCO1, TRIM22, FRMPD4, MSRB3, CR2, CD200R1L, VANGL2, CRYAB, TRPA1, L3MBTL1, ZNF519, SALL4, RASSF6, SRI, TBL1X, MTR, NKAPD1, SUGCT, ERCC1, POLR3F, DEFB110,
LUZP2, GUCY2D, CASP1, LYRM7, NEBL, CMKLR2, SFTA2, ADAMTS13, MC2R, KCNJ2, CRISP2, REXO2, IMPG1, DORIP1, FKBP14, HLA-DMB, OR8J3, ACY1, PCDHGA7, HESX1, HDAC1, OR1B1, BPIFC, CENPF, MACC1,
CDC73, HMSD, PGC, OPN5, AP5M1, MYPN, TMEM126A, SPRY1, MYH1, EIF4H, BRD3OS, INVS, ZNF681, PPIG, MUC15, GABRR2, EHF, GLYATL3, OR5T1, CLEC7A, PRKG1, PMEPA1, PLGLB2, A1CF, GABRG2,
IL33, CTIF, DHRS9, NMUR2, CLCN5, GIMD1, BRINP2, OR13D1, PCDHGB3, TTC39C, CUTC, ATP11C, TMPRSS11D, NEO1, TAS2R39, PTP4A1, CLDN14, PRXL2A, CFAP73, SSU72L5, LGALS9C, LSM6, JAK2, GLRX5, EFCAB3,
GEMIN8, OVCH2, SYK, WDCP, ITPRID1, OR8B8, PI3, DCTN3, P2RY12, SGMS2, LOC100996750, PCDHB13, IL31RA, DSG4, OR4F15, OR2A7, LYRM9, DRC8, OR2M2, RRM2, ABCB5, RNF125, NOX3, SPATA31E1, THADA,
PALMD, PCDHGB7, MPZL3, ACSM4, FLG2, BCAS2, IL34, EI24, SMTN, DSPP, SGCG, FAM216A, MRO, MAGED2, HECTD2, ASPN, FOLR2, OR4K1, OR10A7, BLK, GLYAT, TNKS, DCBLD1, TPBG, FGL1,
TRIM13, CCDC116, PCDHB15, FIGN, NUBP2, ATP12A, SIN3A, CASP10, NPIPB11, OOSP1, PBRM1, OR2D3, TOR1AIP1, IGSF23, ASDURF, SMIM30, CSNK2A2IP, PSMB1, HFE, PAGE5, EED, OR9Q2, ZNF670, ZFP69, ZNF292,
SAYSD1, VLDLR, CMTR1, TM4SF4, UGT1A5, FCGR1A, BCAP29, BAZ1A, MRPL58, TVP23C-CDRT4, PTPMT1, IL26, ERVV-1, SMIM19, RIPPLY2, DCTN6, OR10R2, PCDHGB4, USP30, KIAA0825, CEP41, RNASE3, MPP2, TMC1, BMP4,
MYOM2, FCRL5, SNX7, DLAT, DRAM2, FDX1, TMEM244, PCDHB3, ZEB2, OR8A1, ASB15, TIPARP, TAS2R7, ANGPT2, OR4N4, PRRG4, STXBP3, OR6K6, OR52E1, UFL1, TRPC7, SLF1, PPP4R3C, ZNF892, CADPS2,
TSPAN13, GLIPR1L2, CHURC1-FNTB, RTTN, TMEM252, EFCAB11, MTUS2, TLR10, TDP1, MMP1, SPAG6, IL18R1, GTPBP8, GLIS3, OR4C11, HAUS2, OR12D2, ATP1B3, LRRC57, ANKEF1, TXLNB, OR11H4, MBNL2, AASDHPPT, CSF1,
RGMB, TMEM106A, PPP1R2C, MAGT1, ANKAR, CARD6, VCX3B, MLANA, DDAH1, RPE65, SMCP, SCHIP1, SLC35F4, SLC25A38, ZIM3, PDHX, PRKDC, ZNF784, ZNF789, EBLN2, CCDC54, OR2T10, OR8H1, OR51F1, UFM1,
ZNF212, FUT9, ZNF737, CD83, SLC38A11, PCDHGA12, CNDP2, TDO2, FAM110A, SPATA6L, OR2B11, THSD1, OR1L4, SGK3, PBOV1, HNRNPA1L2, FETUB, OR6M1, OSBPL9, OR5K2, PDCD2L, PPARG, RBBP6, CCDC81, OR8D1,
SLAMF7, CTNNBL1, GCG, PROC, ANO3, PKD2L2, TMLHE, A4GNT, YPEL2, HAO1, PHF24, FLACC1, WASH8P, OR56B2, DLGAP5, KCTD6, NUDT19, EHHADH, CYTIP, ZCCHC8, GOLGA8B, SERPINB3, CFAP126, RAB27B, INPP1,
GLB1L3, CHRNA9, KDM2B, ZNF595, CCDC179, LMOD3, AAR2, IL20RB, ZNF621, DYNC2LI1, KLRB1, CMC4, CTLA4, PNN, DNAJB13, PLA2G4A, EXOSC3, GEMIN2, ANXA1, LANCL1, HOXD11, EYA4, ZNF484, KRTAP4-8, PCDHGA11,
SDC2, CYP4A22, ADCYAP1, OR51T1, MUC20, SPDYE11, OR52B4, KNSTRN, KRTAP4-11, DET1, CASP8, THAP5, PCDHA4, SNX21, PYDC2, VIM, ESM1, OR51B2, KRTAP22-1, NUP205, ZFP2, PNPLA8, AP1AR, SPRR2A, TNNC2,
CXCL10, MTRES1, SPDYE12, AZIN1, RMND1, OR8B12, NBPF4, CHRFAM7A, UGT3A2, DNAJB6, TMEM52B, HIGD1B, FGF7, RPL38, ZNF718, OR2J2, MRPL50, OR2A14, OOSP4A, DCPH1, PHACTR1, PEX11G, P2RY13, MFSD11, BAG2,
FZD6, KRTAP9-7, SCN8A, FABP7, CRISP1, PCDHA1, PAK4, CDK7, MNAT1, LECT2, SMC6, VN1R2, CFAP299, PLD3, HSFY2, UCHL1, KIF20B, KLRC4, KDM3A, OR2AT4, TMEM106B, CDADC1, TRIM51, DPH2, HMBS,
FANCG, NACA, PLEKHF2, TRAPPC8, IL13, ATAD1, SLC7A9, PRAMEF11, CTAGE15, ZNF546, ZBTB35, KCNK2, PCED1B, MRPL47, SLC40A1, MGST1, TSACC, PIN4, LIMK1, CSTF3, SCAP, PRAMEF6, CHD7, MPZ, SPINK13,
OR51L1, OR1L8, PRAMEF26, HAUS6, FANCD2, XKR9, LMO7, PPP1R10, NCF1, PCDHB4, ADAM32, SACK1B, UPK3B, LDHA, GJA9, UTP20, FAR1, LRIT3, OR11A1, TLR1, TLR6, ARHGEF33, ZNF687, HTR3A, IMPG2,
ZNF608, GPR32, DPY19L4, MRE11, GARS1, ZNF417, IGBP1, ATP6V0A4, MANEA, BPIFA1, KCNJ13, RERGL, MAVS, SETD1B, KRTAP4-4, ITIH2, TAS2R13, NXPE1, OR10C1, DTD1, DDIAS, OR5M1, IL18RAP, SLC38A3, ZC3H12D,
OR2F1, PCDHGA6, ADAMDEC1, SERPINB11, ZNF3, ALPK3, OR6C74, FEZF1, ZNF676, FAM47C, ARMCX5, OR5AK2, DCAF15, BRPF3, NRXN1, NMS, ROBO2, TRIM74, GPR22, C1GALT1C1, NOL6, RAB9B, OR6C76, RBM11, ZNF18,
ZNF99, CCDC18, GPR82, SLC35A1, ATP6V1G2, SPATA21, SLC25A4, OR9G4, OTOR, TRMT9B, TAFA4, PGCKA1, IL27, C8A, PSMG4, PSMD8, OR3A3, DENR, KIF14, SMARCB1, CCDC83, RAC2, WASF3, TCF7L2, FTO,
TINAGL1, ANKRD22, GLCCI1, MAP1LC3C, DMTF1, OR52D1, BRIX1, SNCAIP, RNF128, DDHD2, ANKFN1, RIC8B, EFCAB5, SPIRE2, MORC1, LMNB1, PAFAH1B1, CLPSL2, ZFP30, KRTAP4-2, HFM1, FAM110B, MSANTD3-TMEFF1, CRIPT, RGPD1,
SPNS1, TGIF2LX, PTX3, MAGEB16, PPP3R1, SUCLA2, GRXCR1, SPDYE18, BBS12, AMY2B, GLIPR1L1, VDAC3, CLDN10, IARS1, PYDC5, YJU2B, FCER1G, BPNT1, CDH15, POLR3G, TBC1D19, RAD51B, CT55, OR5T2, AS3MT,
AGO3, HLA-E, LACTB, TAS2R40, TRIM64C, AMPD1, SCIN, SNRNP70, FAM9B, IFNA8, HABP2, SWT1, ATP13A3, SACS, COG3, CFTR, SPDYE17, ZMYM4, TUBGCP5, OOSP4B, OR2K2, EXOSC10, CDPF1, TTC12, SNX31,
TARS2, NSUN7, GLT6D1, RPP14, ZNF66, KCNH7, ZNF486, PBDC1, PPP1R7, PPP2R3B, TMEM71, RPUSD3, MITD1, OR2W3, VAMP7, RUNDC3B, SERPINE3, SLC35G6, SCG2, ZNF90, RNF212B, MYH14, IDS, MRPL30, RDH8,
COL3A1, RBL2, PRRC2A, ST6GALNAC5, SPTAN1, HTD2, PALS2, FANCC, CHCHD2, SCO1, PCDHA10, UNCX, MS4A1, OR9I1, LPAR4, CLPSL1, MFN1, GNG11, PCGF6, METTL2B, NDUFA8, NBPF19, IFNAR1, NKAPL, APOOL,
CDKL4, SAMD9L, CDC42EP3, FAM204A, SMU1, OR13G1, DCD, GLRB, NFATC4, PCDHGA3, RPL4, ERMN, DEFB119, ACAD10, WFDC10A, AGBL5, HTN3, RNASEL, IQCB1, REPIN1, SPINK14, NUDCD1, NME9, DUSP12, KRT23,
ZNF664, UGT1A3, TMEM176B, COL4A6, COL4A5, TAS2R9, GPR87, MTFP1, TUT7, GOLGA8Q, GGA1, NAT9, RAPGEF3, CHMP6, OR7A5, CRNKL1, GFRAL, RBM27, APBB1IP, NPFFR2, UBQLNL, OR2T11, CNBD1, IFI16, ZBED3,
NUP133, AGPAT5, MMP10, SNX12, RNASE7, STEAP2, ERC2, CR1, RFTN2, TNFAIP3, DEFB106A, ARHGEF10L, NEU3, BCS1L, OR10A4, ABCC9, OR7C1, CSDE1, GHRHR, PABPC5, MON1B, RPS8, FMO3, TNFRSF11B, GRAMD2B,
MARCHF9, MIURF, SPATA31F1, SLC38A12, TMEM165, SMPD2, OR4A47, ASXL3, SPATA13, HLA-B, CHIC1, FANCL, BROX, C8B, ILDR2, BMPER, RMDN2, DENND1C, ALMS1, CDKN3, XRRA1, PCMT1, TDRD15, FATE1, ZNF2,
ATP6V0A1, NANS, GULP1, ZNF677, MANBAL, MAEL, SLITRK1, PPFIBP1, FSTL5, NFAT5, MED23, UQCRH, THEM4, TTC36, PPP1R12B, SERPINC1, POLM, FBN2, MPG, FAM216B, DDX27, GNAS, TPX2, ICOS, SEC24C,
ELK4, COX15, FGFR4, TMEM63B, CYLD, ARHGAP11B, CCZ1B, TBR1, CACNA1D, PDE7B, AMTN, SCARB1, SLC35G1, DHDH, OR51A7, IL22RA2, FAM24A, LCE1F, KLRC2, ENPP3, CFHR4, MBNL1, MS4A6E, CLTC, LIPK,
PCDHA5, S100G, KRTAP6-2, HIVEP2, NPIPB6, BEST3, MS4A3, ZNF705A, OR51M1, PAPOLG, MCM3AP, ABCC10, RBL1, SPCS2, HRNR, AK5, GPX8, SULT1B1, MIX23, SGF29, MINDY2, GALNT17, H4C7, OR5D3, FTCDNL1,
SRD5A3, FOXN3, INSL5, DBR1, POLN, APBB2, PIH1D2, ZNF708, FBXO38, PAG1, PRSS56, SLC24A4, OR10G3, RAVER2, ANKRD44, PLXNA4, CHD1L, HAUS3, CA1, HSD3B2, SLC16A9, PCDHB6, CD40LG, CD1E, DYRK1A,
LRRTM3, RBBP5, MTMR9, RB1CC1, IL38, SLC2A2, SEMA4B, SEPTIN14, RARS1, LRIF1, IFT88, FKBP1B, MGP, WDR11, FANCB, HOXA4, LRRK2, CAPZA2, PCDH10, CCL18, UTP14A, PROSER1, ARPP19, RPS6KB1, SCRN3,
MAP3K19, LAPTM4A, BTNL2, ARHGAP24, FLVCR1, TAF7, CYP2C19, TRPM3, TJAP1, OR10G9, ATXN7L3B, ANGPTL1, AMACR, LANCL2, OR4C45, ABRACL, TMEM167B, MRRF, TENM3, CACYBP, FBXL15, CLCN3, LMBRD1, CDK10, CEP97,
OR4C13, TMEM218, USP53, ADGB, ASB18, ZNF41, LMO1, CASP4, ZNF462, OR4C3, SOX4, TAS2R3, IFIT1, SUMO4, MYOT, KRTAP15-1, ARFIP1, DOK5, MOSPD2, GPR34, RTRAF, GET1, LINC02610, CIRSR, FUBP3,
TMC5, QPCT, OR5B2, MRPL15, PHLPP1, KLF7, KRTAP19-3, OR7G2, ZKSCAN2, MYCN, DEFB127, OR5A2, MYO1B, TACC1, FFAR4, TRO, CSRP3, PLEKHG7, OR5P2, KBTBD11, RAB44, SLC25A16, TBX6, NPIPB8, LGSN,
SHPRH, PCNX1, SIDT1, KRTAP2-3, DMRTB1, MACROD2, SYT1, SERPINB8, KLHL10, ROS1, ALDH1B1, COX7A2L, CTSS, RPTN, ROCK2, SMIM18, PCDHA11, VWA8, SSR3, PAGE2, ARL2BP, HOOK3, PRAMEF12, ZMIZ2, CXCR2,
OR9A2, MAT2B, RPGRIP1L, TCEANC, PREX2, SUPT20H, NPAT, PCDHGB5, ALAS2, NEK4, APPL1, KRTAP21-3, HTR2A, KPNA2, ZKSCAN1, PUS3, NOP56, ARGFX, PSMA4, AGPAT4, TMPRSS15, CHP2, XPR1, MEST, SS18L2,
ZNF396, JAM3, GALNT3, MRGPRX3, ACADM, KRTAP13-4, G6PC2, RNASE2, BSPRY, SNTG1, LPGAT1, TAS2R16, TRIM42, TRDN, AOX1, DIMT1, PRODH, ZNF554, NDUFA9, CRY2, SDCBP, OR2W1, ARSF, SNX1, TUBB6,
FKTN, GJA10, NME5, ATG10, PRODH2, UGT1A4, AIG1, SEZ6, SLC26A2, ST13, LY86, IPO11, LRGUK, AKAP3, MEP1A, SLC22A10, GDA, OR4F6, NT5C3A, DNASE2B, KRTAP23-1, RABEPK, ZCCHC13, OR6K3, RARS2,
TMEM41A, ORC3, UTS2, POP5, CNGA3, MFSD1, SERPINA7, SLC48A1, USP43, TMPRSS3, OR2T8, OR2T6, BMP10, GORAB, STATH, BORCS7, CIAO2A, CCDC196, TMEM272, CENPVL1, H3C13, OR4N4C, AGXT, IFI35, ZNF674,
BDNF, TDRKH, WASF2, PRPS1L1, ITGA2, ITGAD, VPS13A, ZNF830, RAB33B, IQCJ-SCHIP1, TTC23, IFT43, LRRC37A2, B4GALNT2, SCNN1B, ARL13A, TAAR2, SERPINI2, MAPKAPK2, MRPL19, ANKS4B, SEC14L3, PKIB, OR1E1, TMSB4Y,
IL33R, SERINC1, HAVCR1, SPO11, ZNF623, UGT2B10, PLXNC1, CST7, KRTAP20-4, KRTAP19-5, OLR1, MBOAT4, HYLS1, DYTN, ZNF672, TRIM23, DNAJC21, PCYT1B, TECRL, CYP4Z1, QSER1, MIPOL1, GALNT18, ANKRD1, NDUFAF5,
PRC1, GALNT5, STK32C, RHOH, SMC4, ZNF480, SNAI2, WAC, RNASE6, UBASH3B, SLC39A14, RASSF9, TTC8, CMTR2, LBX1, LARP7, SEC24A, NECAP1, ERMARD, OR4C15, OR1L1, STK4, SENP5, TRIM73, MTERF3,
SIRT2, PGAP1, TNFSF11, LMO3, IFT172, NME4, DUSP14, SLC25A48, PPP1R11, KRT26, IPCEF1, PKP2, PRPF39, MAGEB10, EQTN, FMNL1, OR11H1, OSBPL1A, NUSAP1, ZNF583, RAB43, GSPT2, LTBP1, RAB11A, DSG1,
LRP12, PIK3C3, JAGN1, HOXC4, SIN3B, DEPDC4, KCNAB1, DPP10, C1QTNF9, RASAL2, RBM46, HIF1AN, MUC3B, PCCB, LAMA4, OR11H12, CWC22, MYH2, ZNF524, DGLUCY, PLAAT3, H2AC25, TMEM268, PLPPR5, TOGARAM2,
MPIG6B, DYNLT2, SSU72L3, H2BN1, TRIML2, SFRP4, PCDH18, NEDD1, ABCG1, SULF1, ACTR10, FZD2, ANKRD33, UBR1, PHF5A, PPP2R3C, ARRDC3, KRTAP21-1, OR2A42, COQ10B, ENPP4, AKAP1, CETN3, NAMPT, KIT,
OR8D2, GZMK, C1QTNF2, NTPCR, OTOA, CIMIP7, HEMK2, ITGA4, KRTAP1-4, DHRS13, OSBP2, MAPK4, CNOT12, CXCR5, APPL2, TBK1, ERP29, ZC3H11B, IL23R, ABCA5, SLC39A12, ZNF17, TXLNA, ARHGAP18, KYAT1,
OR14L1, PPIAL4E, DISP1, KRTAP8-1, SCTR, MUC21, WDR54, PIGA, REG3A, CAPN13, PA2G4, RUNX1, SCYGR2, PHOX2B, ZNF112, CHMP7, CCDC175, PDK2, OR2T33, SPATA19, WIF1, NYX, LRAT, AEN, CSDC2,
HOXA6, PLAC1, ARL9, TAAR6, CRISPLD1, SSB, DNPEP, TEKT3, PCDHGA1, PCDHGA4, PCDHGA5, KCTD20, OR5D14, POU1F1, PRAMEF10, NOX4, STAMBPL1, ABT1, TNXB, CORO7-PAM16, MGME1, SMAD1, CNPY4, KRTAP19-8, KRTAP5-10,
HVCN1, RPA4, PCDHGB2, ACBD7, DTWD2, TMEM150B, FAM174B, ZKSCAN3, TAF6, TAF2, OR4D10, OR4D11, KMO, ECM2, ANKRD36, ALOX15B, GLTPD2, CHRM5, AKR1A1, DAZAP2, RCC1, C4BPB, GSTO1, LARP1B, OR5AC2,
DNAJB1, KCTD3, AMPD2, ZNF93, CD37, ZNF483, IDNK, OSBPL10, ELMOD2, TSHR, ZNF160, HACD3, NDUFB5, ANKRD49, SLC10A7, SPAG1, P4HTM, ZC4H2, RAD52, STK31, IFT80, MYO16, JCHAIN, RASSF3, SLC43A3,
NPIPA5, CCDC38, MROH2B, LY6G6F, SLC26A11, FAM221A, ARHGEF10, SEPSECS, UFC1, TNIP3, GABRA2, MEF2B, IL17RD, NCF2, OR2B6, SCOC, DIS3L, TSG101, PPP1R9A, YOD1, PPARD, RFK, BTN3A2, OR6C70, DEFB103A,
AGTR2, TMEM144, PIGL, GMEB2, MICAL1, ACOT1, PCDHA3, LCA5, CCR6, PIK3CG, SP140, UBLCP1, DTX2, SEMA3A, OR2L8, NPIPB7, RFXANK, SLC22A8, HADH, CCDC66, MRPS33, F8, VSIG1, MYL10, TRIM39,
COMMD4, DPP6, PLEKHA2, RIPK4, GBP2, CEP162, CD2AP, SLC7A13, EIF2S3B, CRYBG1, CYRIA, REXO5, TCIM, PLAAT1, PLAAT2, BORCS8-MEF2B, GARIN1A, IHO1, H2AC7, OR52P1, NPIPB12, NICOL1, TMT1A, MBD3L2B, SSU72L2,
SPMAP1, CT47C1, KRABD5, GSDMB, INSL4, PHF3, ZC3HC1, CDY1, TCP11X2, SMAD5, CAV1, SMNDC1, EXOSC2, CCDC28A, SZT2, PRCP, DEFB126, PPIP5K2, MED8, SRPRB, ZNF518A, TCHHL1, SLC16A7, CCDC141, OR2B2,
DDX42, ADO, RHOF, CDY2A, ACR, PTPRM, GIN1, TLR8, APOBEC1, PLCB1, PCBP2, BPHL, SLC35A3, PELI2, IQCF1, FLAD1, COQ8B, KDM1A, PSMB6, SPATA18, ALDH3A2, MOB4, SPAST, IDI2, WWP2,
CTSK, MAT1A, FGB, MAPKAPK5, CWH43, TTC14, SH3GLB1, LAIR1, COPS7A, HHAT, PTPRZ1, CPM, ZNF816-ZNF321P, SFI1, ZMYND11, DEFB116, OR10W1, OR56B1, OR11G2, PARP15, DNAJB4, LRRC39, PSMA8, FAF1, RIOK1,
KRTAP9-8, KRTAP9-4, OTX2, CD36, TMEM184C, CCDC82, CENPI, SLC10A2, ITPRIPL1, SUMF1, STK35, UTP6, C1D, LEMD3, RAB2B, TRAF3IP2, TGFBR2, B3GALT1, PIBF1, SLC16A4, LRCH3, PEX19, TMEM100, MATR3, PDZD2,
MED7, OR10A2, MRPL57, ZNF816, PZP, BTLA, PDIA3, TMEM176A, BTN1A1, MAP9, USP25, CLEC12A, GRHL2, MYO7B, IFNA1, AKAP9, SLC22A14, ARHGDIB, VPS45, FAM43B, GLYCTK, MRPL1, TRHDE, TVP23B, TOP3B,
IL2, MSH5, NPIPB3, NPIPB4, UBTFL1, TUBA4A, AKNA, STX11, SPRY3, NTS, STAT2, PLPP6, SQOR, CRACD, PATJ, FYB1, RUBCNL, GASK1B, TMEM35A, TEX46, SMIM35, SPICP3, TRHR, PSMB2, ERVV-2,
OSTM1, MORN4, CFDP1, TAAR1, BPY2C, OR4A16, TM7SF3, ACSF3, WFIKKN2, NDUFA12, ACSM3, TRIM21, SPECC1, ABCA12, NR2E1, USP34, LYZL4, TGM3, KLRC4-KLRK1, GNB5, FOXG1, SGCA, KANSL3, SLC44A1, C1GALT1C1L,
TRIM39-RPP21, DPPA3, TBC1D8B, ZNF354C, NXT2, PAPPA2, ATP1B2, ZNF713, CHGB, OR2AG1, OR2T27, CNTNAP5, CD274, MEI4, FER1L5, MBNL3, CDK8, CDSN, MOV10L1, PCDHGC3, TUBGCP4, MARCHF7, H1-4, GARIN2, ZSCAN5C,
ARB2A, UPK1B, OR1S1, TRIML1, EPB41L1, PLAC8L1, GRID2IP, GPR149, MMAB, SREK1, HNRNPA3, CHST12, RRM1, ITGB5, SAMD9, PCDHA13, PLA1A, RMDN1, CNGB3, CAPZA1, CUZD1, RPS23, TRIM50, HSD17B3, CLEC4G,
MTIF2, RB1, KLHL7, EFCAB9, SYNM, ODAM, MIA3, SPATS2L, ACSM5, FZD9, LPAR6, PLOD1, UBB, VCAM1, TFAM, APOL6, BNIP3L, EIF3CL, GPRC5C, GNB2, KRTAP9-3, GPR171, NLRP5, MAP4K4, WFDC13,
EFR3A, CYP4B1, DZIP3, ST8SIA5, ZNF766, UGCG, GAP43, PTCHD4, RASSF8, PLEKHM2, RNF6, MLNR, PKN1, TDRD3, PLSCR4, HAS2, UNC45A, MFAP5, ASB12, XCL2, ZNF43, DDR1, LARS2, SPICE1, THRAP3,
MCM4, SGPP2, LIX1L, TGIF2LY, PCDHB7, CPNE3, PRMT1, MTDH, NPM1, USP20, CUL4B, ZACN, GTF2IRD2B, PSMA6, SRR, PLAUR, MECP2, COL10A1, LRFN3, GAPVD1, TNFSF13B, TRIM60, AXDND1, UGT2A3, OR51B6,
PRKCI, SETDB2, RSPH14, CABYR, SAA4, GDF5, CLVS1, USP40, LMNTD1, FKBP6, NFIA, MACROH2A2, SMIM40, H2BC5, PLAAT4, TLCD3B, NOPCHAP1, POU2AF2, ZNG1B, PRRT1B, CIMIP4, GCNT1, CHMP4B, LAMB1, INSL3,
KLHL14, CTSO, FXR1, BASP1, HERC6, COPS5, DRD3, GRB14, HSD17B11, HEATR5B, EBLN1, CCM2, CASS4, DUS4L, GXYLT2, CHAF1A, GPATCH11, ANGPTL5, DDX52, CENPQ, LDHC, B3GNT6, CRYGC, CPSF4, FRRS1,
ZBED11, ADH1A, BCL7A, ERVK3-1, ADCK1, CST9L, LCLAT1, DNAJC5G, DNAJC9, FAM170A, CDC6, ANXA13, CCDC91, C1QTNF7, CREB3L1, ADPRM, FRK, HTR3C, BAALC, FAM228A, MIOS, FKBP9, MMUT, KAT14, INSYN2B

Link: https://ncbi.nlm.nih.gov/gene/8050
